GO term: phosphatidylinositol-3-phosphate binding
Species: Sus scrofa
Database: Gene Ontology annotations
Description: Binding to phosphatidylinositol-3-phosphate, a derivative of phosphatidylinositol in which the inositol ring is phosphorylated at the 3' position.
Identifier: GO:0032266
Synonyms: phosphatidylinositol 3-phosphate binding; PtdIns-3-P binding
Parent terms: is a phosphatidylinositol phosphate binding
Aspect: molecular function
Evidence codes: IBA biological aspect of ancestor; IEA electronic annotation

Genes annotated directly (4):
- ATG2A (autophagy related 2A): enables, IBA
- ZFYVE26 (zinc finger FYVE-type containing 26): enables, IEA; IBA
- ATG2B (autophagy related 2B): enables, IBA
- SESTD1 (SEC14 and spectrin domain containing 1): enables, IBA

Genes annotated directly: enables, IEA (24):
BBS5 DAB2IP DENND1A HIP1 KIF16B LANCL2 OBSCN PHLDA3 PLA2G4E PLCZ1 PLEK2 RBSN RS1 RUBCNL SNX13 SNX19 SNX20 SNX21 SNX24 SNX27 SNX4 VPS36 WIPI2 ZFYVE28

Genes annotated directly: enables, IBA; IEA (7):
PLEKHA4, RUFY4, WDR45, ZFYVE19, WIPI1, TECPR1, PLEKHA5
